microRNA set: VAMP2
Species: Homo sapiens
Database: miEAA, NPInter mature

microRNAs (106):
- hsa-miR-1-3p
- hsa-miR-106a-3p
- hsa-miR-1207-3p
- hsa-miR-1224-3p
- hsa-miR-1226-3p
- hsa-miR-1243
- hsa-miR-1252-5p
- hsa-miR-1253
- hsa-miR-127-3p
- hsa-miR-1275
- hsa-miR-1283
- hsa-miR-1323
- hsa-miR-133a-3p
- hsa-miR-133b
- hsa-miR-135b-3p
- hsa-miR-140-3p
- hsa-miR-149-3p
- hsa-miR-152-3p
- hsa-miR-153-3p
- hsa-miR-16-2-3p
- hsa-miR-187-3p
- hsa-miR-1908-5p
- hsa-miR-1909-3p
- hsa-miR-190a-5p
- hsa-miR-190b-5p
- hsa-miR-1911-3p
- hsa-miR-195-3p
- hsa-miR-19a-3p
- hsa-miR-19b-1-5p
- hsa-miR-200a-3p
- hsa-miR-206
- hsa-miR-300
- hsa-miR-3065-3p
- hsa-miR-30b-3p
- hsa-miR-30c-2-3p
- hsa-miR-3116
- hsa-miR-3125
- hsa-miR-3126-3p
- hsa-miR-3141
- hsa-miR-3144-3p
- hsa-miR-3150a-3p
- hsa-miR-3162-5p
- hsa-miR-3163
- hsa-miR-3175
- hsa-miR-3180-3p
- hsa-miR-3184-5p
- hsa-miR-3185
- hsa-miR-324-3p
- hsa-miR-326
- hsa-miR-330-3p
- hsa-miR-338-3p
- hsa-miR-340-3p
- hsa-miR-365a-3p
- hsa-miR-369-3p
- hsa-miR-374a-3p
- hsa-miR-374b-3p
- hsa-miR-378a-3p
- hsa-miR-378b
- hsa-miR-378c
- hsa-miR-381-3p
- hsa-miR-410-3p
- hsa-miR-422a
- hsa-miR-423-3p
- hsa-miR-4253
- hsa-miR-4254
- hsa-miR-4266
- hsa-miR-4271
- hsa-miR-4293
- hsa-miR-448
- hsa-miR-466
- hsa-miR-486-3p
- hsa-miR-492
- hsa-miR-493-3p
- hsa-miR-495-3p
- hsa-miR-517-5p
- hsa-miR-517c-3p
- hsa-miR-520d-3p
- hsa-miR-524-3p
- hsa-miR-545-3p
- hsa-miR-548a-3p
- hsa-miR-548e-3p
- hsa-miR-548f-3p
- hsa-miR-552-3p
- hsa-miR-568
- hsa-miR-583
- hsa-miR-590-3p
- hsa-miR-606
- hsa-miR-608
- hsa-miR-613
- hsa-miR-619-3p
- hsa-miR-625-3p
- hsa-miR-634
- hsa-miR-650
- hsa-miR-656-3p
- hsa-miR-663a
- hsa-miR-664a-3p
- hsa-miR-671-3p
- hsa-miR-744-3p
- hsa-miR-762
- hsa-miR-764
- hsa-miR-765
- hsa-miR-766-3p
- hsa-miR-889-3p
- hsa-miR-92a-2-5p
- hsa-miR-939-5p
- hsa-miR-944
